Disease: spinocerebellar ataxia 26
Species: Xenopus tropicalis
Database: Alliance of Genome Resources disease annotations
Description: An autosomal dominant cerebellar ataxia that is characterized by slowly progressive ataxia and oculomotor abnormalities, has material basis in mutation in the EEF2 gene.
Identifier: DOID:0050975
Synonyms: SCA26; spinocerebellar ataxia type 26
Parent terms: is a autosomal dominant cerebellar ataxia
Evidence codes: IEA electronic annotation

Associated genes (2):
- eef2 (eukaryotic translation elongation factor 2, gene 1): implicated via orthology, IEA based on EEF2 (Hsa), EFT2 (Sce)
- eef2.2 (eukaryotic translation elongation factor 2, gene 2): implicated via orthology, IEA based on EEF2 (Hsa), EFT2 (Sce)
